Disease: patterned macular dystrophy 2
Species: Homo sapiens
Database: GenCC gene-disease validity submissions
Identifier: MONDO:0012162

Genes (1):
- CTNNA1 (catenin alpha 1): limited (autosomal dominant, Ambry Genetics); strong (autosomal dominant, Labcorp Genetics (formerly Invitae)) PMID:26691986 PMID:28041643; definitive (autosomal dominant, G2P) PMID:15342701 PMID:26691986
